Phenotype: viable vegetative cell population (part 1 of 16)
Species: Schizosaccharomyces pombe
Database: PomBase single-locus phenotype annotations
Description: A cell population phenotype in which cells in the population are viable in the vegetative growth phase of the life cycle.
Identifier: FYPO:0002060
Synonyms: viable cell population during vegetative growth
Parent terms: is a viable cell population
Child terms with annotated genes: slow vegetative cell population growth (453); decreased vegetative cell population growth (2666); normal vegetative cell population growth (1243); normal vegetative cell population growth rate (105)
Further genes annotated only to more specific terms: 364

Genes whose perturbation gives this phenotype (3779):
- cdk11: cdk11delta (deletion, microscopy) PMID:20473289; cdk11delta (deletion, microscopy) PMID:23697806
- SPOM_SPACUNK4.17: SPACUNK4.17delta (deletion, microscopy) PMID:20473289; SPACUNK4.17delta (deletion, microscopy) PMID:23697806
- tsc1: tsc1delta (deletion, microscopy) PMID:20473289; tsc1delta (deletion, microscopy) PMID:23697806
- SPOM_SPAC513.02 (phosphoglycerate mutase/6-phosphofructo-2-kinase family): SPAC513.02delta (deletion, microscopy) PMID:20473289; SPAC513.02delta (deletion, microscopy) PMID:23697806
- mik1: mik1delta (deletion, microscopy) PMID:20473289; mik1delta (deletion, microscopy) PMID:23697806; mik1delta (deletion, cell growth assay) PMID:16615890; 1 more
- tlg2 (SNARE protein Tlg2): tlg2delta (deletion, microscopy) PMID:20473289; tlg2delta (deletion, microscopy) PMID:23697806
- rpl802: rpl802delta (deletion, microscopy) PMID:20473289; rpl802delta (deletion, microscopy) PMID:23697806; rpl802delta (deletion, cell growth assay) PMID:27168121
- rpl1902: rpl1902delta (deletion, microscopy) PMID:20473289; rpl1902delta (deletion, microscopy) PMID:23697806
- pof14: pof14delta (deletion, microscopy) PMID:20473289; pof14delta (deletion, microscopy) PMID:23697806
- vps5: vps5delta (deletion, microscopy) PMID:20473289; vps5delta (deletion, microscopy) PMID:23697806
- not2: not2delta (deletion, microscopy) PMID:20473289; not2delta (deletion, microscopy) PMID:23697806
- ubx2: ubx2delta (deletion, microscopy) PMID:20473289; ubx2delta (deletion, microscopy) PMID:23697806
- SPOM_SPAPB2B4.07: SPAPB2B4.07delta (deletion, microscopy) PMID:20473289; SPAPB2B4.07delta (deletion, microscopy) PMID:23697806
- trp1322: trp1322delta (deletion, microscopy) PMID:20473289; trp1322delta (deletion, microscopy) PMID:23697806
- SPOM_SPCP20C8.02C: SPCP20C8.02cdelta (deletion, microscopy) PMID:20473289; SPCP20C8.02cdelta (deletion, microscopy) PMID:23697806
- wtf16: wtf16delta (deletion, microscopy) PMID:20473289; wtf16delta (deletion, microscopy) PMID:23697806
- arf6: arf6delta (deletion, microscopy) PMID:20473289; arf6delta (deletion, microscopy) PMID:23697806
- mug96: mug96delta (deletion, microscopy) PMID:20473289; mug96delta (deletion, microscopy) PMID:23697806; mug96delta (deletion, cell growth assay) PMID:12618370
- SPOM_SPBC27B12.07 (uncharacterized protein): SPBC27B12.07delta (deletion, microscopy) PMID:20473289; SPBC27B12.07delta (deletion, microscopy) PMID:23697806
- trs8502: trs8502delta (deletion, microscopy) PMID:20473289; trs8502delta (deletion, microscopy) PMID:23697806
- spn7: spn7delta (deletion, microscopy) PMID:20473289; spn7delta (deletion, microscopy) PMID:23697806; spn7delta (deletion, cell growth assay) PMID:20123972
- SPOM_SPAC1687.23C: SPAC1687.23cdelta (deletion, microscopy) PMID:20473289; SPAC1687.23cdelta (deletion, microscopy) PMID:23697806
- hem12: hem12delta (deletion, microscopy) PMID:20473289; hem12delta (deletion, microscopy) PMID:23697806
- SPOM_SPAC23H3.04 (uncharacterized protein): SPAC23H3.04delta (deletion, microscopy) PMID:20473289; SPAC23H3.04delta (deletion, microscopy) PMID:23697806
- pho843: pho843delta (deletion, microscopy) PMID:20473289; pho843delta (deletion, microscopy) PMID:23697806
- SPOM_SPAC23C4.04C: SPAC23C4.04cdelta (deletion, cell growth assay) PMID:20519959; SPAC23C4.04cdelta (deletion, cell growth assay) PMID:27168121
- SPOM_SPBC21H7.03C: SPBC21H7.03cdelta (deletion, microscopy) PMID:20473289; SPBC21H7.03cdelta (deletion, microscopy) PMID:23697806
- grx1: grx1delta (deletion, microscopy) PMID:20473289; grx1delta (deletion, microscopy) PMID:23697806
- idn1: idn1delta (deletion, microscopy) PMID:20473289; idn1delta (deletion, microscopy) PMID:23697806
- pdp2 (PWWP domain containing protein): pdp2delta (deletion, microscopy) PMID:20473289; pdp2delta (deletion, microscopy) PMID:23697806
- coy1: coy1delta (deletion, microscopy) PMID:20473289; coy1delta (deletion, microscopy) PMID:23697806
- rad17: rad17delta (deletion, microscopy) PMID:20473289; rad17delta (deletion, microscopy) PMID:23697806; rad17delta (deletion, cell growth assay) PMID:26368543; 1 more
- aps1: aps1delta (deletion, microscopy) PMID:20473289; aps1delta (deletion, microscopy) PMID:23697806
- dep1: dep1delta (deletion, microscopy) PMID:20473289; dep1delta (deletion, microscopy) PMID:23697806
- duc1 (protein duc1): duc1delta (deletion, microscopy) PMID:20473289; duc1delta (deletion, microscopy) PMID:23697806
- mbf1: mbf1delta (deletion, microscopy) PMID:20473289; mbf1delta (deletion, microscopy) PMID:23697806
- egt1: egt1delta (deletion, microscopy) PMID:20473289; egt1delta (deletion, microscopy) PMID:23697806; egt1delta (deletion, cell growth assay) PMID:16615890
- ysa1: ysa1delta (deletion, microscopy) PMID:20473289; ysa1delta (deletion, microscopy) PMID:23697806
- scw1: scw1-1 (unknown, Not assayed or wild type, microscopy) PMID:12242222; scw1delta (deletion, microscopy) PMID:20473289; scw1delta (deletion, microscopy) PMID:23697806; 1 more
- ddr48: ddr48delta (deletion, microscopy) PMID:20473289; ddr48delta (deletion, microscopy) PMID:23697806
- dre4 (splicing-associated factor Dre4): dre4delta (deletion, microscopy) PMID:20473289; dre4delta (deletion, microscopy) PMID:23697806; dre4delta (deletion, cell growth assay) PMID:21386897
- ker1 (DNA-directed RNA polymerase I complex subunit Ker1): ker1delta (deletion, microscopy) PMID:20473289; ker1delta (deletion, microscopy) PMID:23697806
- gef3 (RhoGEF for Cdc42/Rho3/Rho4 (Gef3)): gef3delta (deletion, microscopy) PMID:20473289; gef3delta (deletion, microscopy) PMID:23697806; gef3delta (deletion, cell growth assay) PMID:27168121; 1 more
- btb2: btb2delta (deletion, microscopy) PMID:20473289; btb2delta (deletion, microscopy) PMID:23697806
- sec72: sec72delta (deletion, microscopy) PMID:20473289; sec72delta (deletion, microscopy) PMID:23697806
- eaf6: eaf6delta (deletion, microscopy) PMID:20473289; eaf6delta (deletion, microscopy) PMID:23697806
- dis3: dis3-54 (amino_acid_mutation, Not assayed or wild type, cell growth assay) PMID:1944266
- ubc8: ubc8delta (deletion, microscopy) PMID:20473289; ubc8delta (deletion, microscopy) PMID:23697806; ubc8delta (deletion, cell growth assay) PMID:27168121
- int6 (translation initiation factor): int6delta (deletion, microscopy) PMID:20473289; int6delta (deletion, microscopy) PMID:23697806; int6delta (deletion, cell growth assay) PMID:11134033
- cnp20 (centromere receptor protein cnp20): cnp20-9 (amino_acid_mutation, Not assayed or wild type, cell growth assay) PMID:34810257
- zfs1: zfs1delta (deletion, microscopy) PMID:20473289; zfs1delta (deletion, microscopy) PMID:23697806; zfs1delta (deletion, cell growth assay) PMID:10462526
- rtc3: rtc3delta (deletion, microscopy) PMID:20473289; rtc3delta (deletion, microscopy) PMID:23697806
- pdc102: pdc102delta (deletion, microscopy) PMID:20473289; pdc102delta (deletion, microscopy) PMID:23697806
- apq12: apq12delta (deletion, microscopy) PMID:20473289; apq12delta (deletion, microscopy) PMID:23697806; apq12delta (deletion, cell growth assay) PMID:12618370
- rho2: rho2delta (deletion, microscopy) PMID:20473289; rho2delta (deletion, microscopy) PMID:23697806; rho2delta (deletion, cell growth assay) PMID:18793338
- psr1: psr1delta (deletion, microscopy) PMID:20473289; psr1delta (deletion, microscopy) PMID:23697806
- sro1: sro1delta (deletion, microscopy) PMID:20473289; sro1delta (deletion, microscopy) PMID:23697806
- srp54: srp54-R194A,H195A (amino_acid_mutation, Not assayed or wild type, cell growth assay) PMID:10079327; srp54-K428A,K429A (amino_acid_mutation, Not assayed or wild type, cell growth assay) PMID:10079327; srp54-E277A,H278A (amino_acid_mutation, Not assayed or wild type, cell growth assay) PMID:10079327; 3 more
- erg2: erg2delta (deletion, microscopy) PMID:20473289; erg2delta (deletion, microscopy) PMID:23697806
- rps1801: rps1801delta (deletion, microscopy) PMID:20473289; rps1801delta (deletion, microscopy) PMID:23697806
- SPOM_SPBC1709.03 (uncharacterized protein): vps3844delta (deletion, microscopy) PMID:20473289; vps3844delta (deletion, microscopy) PMID:23697806
- SPOM_SPAC607.02C: SPAC607.02cdelta (deletion, microscopy) PMID:20473289; SPAC607.02cdelta (deletion, microscopy) PMID:23697806
- tyr1: tyr1delta (deletion, microscopy) PMID:20473289; tyr1delta (deletion, microscopy) PMID:23697806
- csc3: csc3delta (deletion, microscopy) PMID:20473289; csc3delta (deletion, microscopy) PMID:23697806
- fma2: fma2delta (deletion, microscopy) PMID:20473289; fma2delta (deletion, microscopy) PMID:23697806
- rsv1: rsv1delta (deletion, microscopy) PMID:20473289; rsv1delta (deletion, microscopy) PMID:23697806
- pex32: pex32delta (deletion, microscopy) PMID:20473289; pex32delta (deletion, microscopy) PMID:23697806
- ubp14: ubp14delta (deletion, microscopy) PMID:20473289; ubp14delta (deletion, microscopy) PMID:23697806
- cnt5: cnt5delta (deletion, microscopy) PMID:20473289; cnt5delta (deletion, microscopy) PMID:23697806
- SPOM_SPCC663.08C (short chain dehydrogenase): SPCC663.08cdelta (deletion, microscopy) PMID:20473289; SPCC663.08cdelta (deletion, microscopy) PMID:23697806
- mug28: mug28delta (deletion, microscopy) PMID:20473289; mug28delta (deletion, microscopy) PMID:23697806; mug28delta (deletion, cell growth assay) PMID:20410137
- SPOM_SPAC222.13C: SPAC222.13cdelta (deletion, microscopy) PMID:20473289; SPAC222.13cdelta (deletion, microscopy) PMID:23697806
- SPOM_SPAC22H10.08: SPAC22H10.08delta (deletion, microscopy) PMID:20473289; SPAC22H10.08delta (deletion, microscopy) PMID:23697806
- svf1: svf1delta (deletion, microscopy) PMID:20473289; svf1delta (deletion, microscopy) PMID:23697806
- trp663 (TRP-like ion channel protein): trp663delta (deletion, microscopy) PMID:20473289; trp663delta (deletion, microscopy) PMID:23697806
- pef1: pef1delta (deletion, microscopy) PMID:20473289; pef1delta (deletion, microscopy) PMID:23697806
- sdd3 (metallopeptidase): sdd3delta (deletion, microscopy) PMID:20473289; sdd3delta (deletion, microscopy) PMID:23697806
- loz1: loz1delta (deletion, microscopy) PMID:20473289; loz1delta (deletion, microscopy) PMID:23697806
- ptf2: ptf2delta (deletion, microscopy) PMID:20473289; ptf2delta (deletion, microscopy) PMID:23697806
- ppb1: ppb1delta (deletion, microscopy) PMID:20473289; ppb1delta (deletion, microscopy) PMID:23697806; ppb1delta (deletion, cell growth assay) PMID:17881729
- alg3: alg3delta (deletion, microscopy) PMID:20473289; alg3delta (deletion, microscopy) PMID:23697806; alg3delta (deletion, cell growth assay) PMID:27168121
- SPOM_SPAC3G6.05: mpv17delta (deletion, microscopy) PMID:20473289; mpv17delta (deletion, microscopy) PMID:23697806
- SPOM_SPBC17A3.06 (phosphoprotein phosphatase): SPBC17A3.06delta (deletion, microscopy) PMID:20473289; SPBC17A3.06delta (deletion, microscopy) PMID:23697806
- sre2: sre2delta (deletion, microscopy) PMID:20473289; sre2delta (deletion, microscopy) PMID:23697806
- SPOM_SPAC23A1.14C: SPAC23A1.14cdelta (deletion, microscopy) PMID:20473289; SPAC23A1.14cdelta (deletion, microscopy) PMID:23697806
- SPOM_SPBC14C8.15: SPBC14C8.15delta (deletion, microscopy) PMID:20473289; SPBC14C8.15delta (deletion, microscopy) PMID:23697806
- fur4: fur4delta (deletion, microscopy) PMID:20473289; fur4delta (deletion, microscopy) PMID:23697806
- tef103 (translation elongation factor EF-1 alpha Ef1a-c): tef103delta (deletion, microscopy) PMID:20473289; tef103delta (deletion, microscopy) PMID:23697806
- SPOM_SPBC12C2.04: SPBC12C2.04delta (deletion, microscopy) PMID:20473289; SPBC12C2.04delta (deletion, microscopy) PMID:23697806
- nht1: nht1delta (deletion, microscopy) PMID:20473289; nht1delta (deletion, microscopy) PMID:23697806
- nab3: nab3delta (deletion, microscopy) PMID:20473289; nab3delta (deletion, microscopy) PMID:23697806
- vcx1: vcx1delta (deletion, microscopy) PMID:20473289; vcx1delta (deletion, microscopy) PMID:23697806
- SPOM_SPAC25B8.11 (transcription factor): SPAC25B8.11delta (deletion, microscopy) PMID:20473289; SPAC25B8.11delta (deletion, microscopy) PMID:23697806
- rod1: rod1delta (deletion, microscopy) PMID:20473289; rod1delta (deletion, microscopy) PMID:23697806
- asl1 (O-glucosyl hydrolase Asl1): asl1delta (deletion, microscopy) PMID:20473289; asl1delta (deletion, microscopy) PMID:23697806
- SPOM_SPAC521.03: SPAC521.03delta (deletion, microscopy) PMID:20473289; SPAC521.03delta (deletion, microscopy) PMID:23697806
- cbp3: cbp3delta (deletion, microscopy) PMID:20473289; cbp3delta (deletion, microscopy) PMID:23697806
- SPOM_SPCC24B10.20: SPCC24B10.20delta (deletion, microscopy) PMID:20473289; SPCC24B10.20delta (deletion, microscopy) PMID:23697806
- mcm4: mcm4-2T2E (amino_acid_mutation, Not assayed or wild type, cell growth assay) PMID:11973289; mcm4-DA (amino_acid_mutation, Not assayed or wild type, cell growth assay) PMID:11973289; mcm4-2T2S (amino_acid_mutation, Not assayed or wild type, cell growth assay) PMID:11973289; 1 more
- mug98: mug98delta (deletion, microscopy) PMID:20473289; mug98delta (deletion, microscopy) PMID:23697806
- rsc58: rsc58delta (deletion, microscopy) PMID:20473289; rsc58delta (deletion, microscopy) PMID:23697806
- mmp2: mmp2delta (deletion, microscopy) PMID:20473289; mmp2delta (deletion, microscopy) PMID:23697806
- mug166: mug166delta (deletion, microscopy) PMID:20473289; mug166delta (deletion, microscopy) PMID:23697806
- cnt6: cnt6delta (deletion, microscopy) PMID:20473289; cnt6delta (deletion, microscopy) PMID:23697806
- SPOM_SPBC23G7.13C: SPBC23G7.13cdelta (deletion, microscopy) PMID:20473289; SPBC23G7.13cdelta (deletion, microscopy) PMID:23697806
- clr2: clr2delta (deletion, microscopy) PMID:20473289; clr2delta (deletion, microscopy) PMID:23697806
- ain1: ain1delta (deletion, microscopy) PMID:20473289; ain1delta (deletion, microscopy) PMID:23697806
- mug117 (protein mug117): mug117delta (deletion, microscopy) PMID:20473289; mug117delta (deletion, microscopy) PMID:23697806
- cdb4: cdb4delta (deletion, microscopy) PMID:20473289; cdb4delta (deletion, microscopy) PMID:23697806
- SPOM_SPAC7D4.13C: SPAC7D4.13cdelta (deletion, microscopy) PMID:20473289; SPAC7D4.13cdelta (deletion, microscopy) PMID:23697806
- tit1: tit1delta (deletion, microscopy) PMID:20473289; tit1delta (deletion, microscopy) PMID:23697806
- tmf1: tmf1delta (deletion, microscopy) PMID:20473289; tmf1delta (deletion, microscopy) PMID:23697806
- trz1: trz1+ (wild_type, Overexpression, cell growth assay) PMID:21208191
- mel1: mel1delta (deletion, microscopy) PMID:20473289; mel1delta (deletion, microscopy) PMID:23697806
- rrg9: rrg9delta (deletion, microscopy) PMID:20473289; rrg9delta (deletion, microscopy) PMID:23697806
- rpp203: rpp203delta (deletion, microscopy) PMID:20473289; rpp203delta (deletion, microscopy) PMID:23697806
- rpl1202: rpl1202delta (deletion, microscopy) PMID:20473289; rpl1202delta (deletion, microscopy) PMID:23697806
- klp9: klp9delta (deletion, microscopy) PMID:20473289; klp9delta (deletion, microscopy) PMID:23697806; klp9delta (deletion, cell growth assay) PMID:16615890; 1 more
- SPOM_SPAC4H3.04C (uncharacterized protein): SPAC4H3.04cdelta (deletion, microscopy) PMID:20473289; SPAC4H3.04cdelta (deletion, microscopy) PMID:23697806
- atg2402: atg2402delta (deletion, microscopy) PMID:20473289; atg2402delta (deletion, microscopy) PMID:23697806
- SPOM_SPCC622.15C: SPCC622.15cdelta (deletion, microscopy) PMID:20473289; SPCC622.15cdelta (deletion, microscopy) PMID:23697806
- mde7: mde7delta (deletion, microscopy) PMID:20473289; mde7delta (deletion, microscopy) PMID:23697806
- scs7: scs7delta (deletion, microscopy) PMID:20473289; scs7delta (deletion, microscopy) PMID:23697806
- idh2: idh2delta (deletion, microscopy) PMID:20473289; idh2delta (deletion, microscopy) PMID:23697806; idh2delta (deletion, cell growth assay) PMID:12618370
- SPOM_SPAC18B11.03C (N-acetyltransferase): SPAC18B11.03cdelta (deletion, microscopy) PMID:20473289; SPAC18B11.03cdelta (deletion, microscopy) PMID:23697806
- opy1: opy1delta (deletion, microscopy) PMID:20473289; opy1delta (deletion, microscopy) PMID:23697806
- tfs1 (transcription elongation factor Tfs1): tfs1delta (deletion, microscopy) PMID:20473289; tfs1delta (deletion, microscopy) PMID:23697806
- csk1: csk1delta (deletion, microscopy) PMID:20473289; csk1delta (deletion, microscopy) PMID:23697806; csk1delta (deletion, cell growth assay) PMID:8467814
- SPOM_SPCC965.09: SPCC965.09delta (deletion, microscopy) PMID:20473289; SPCC965.09delta (deletion, microscopy) PMID:23697806
- SPOM_SPAC6G9.01C: SPAC6G9.01cdelta (deletion, microscopy) PMID:20473289; SPAC6G9.01cdelta (deletion, microscopy) PMID:23697806
- ubx4: ubx4delta (deletion, microscopy) PMID:20473289; ubx4delta (deletion, microscopy) PMID:23697806
- atg10: atg10delta (deletion, microscopy) PMID:20473289; atg10delta (deletion, microscopy) PMID:23697806
- rps1501: rps1501delta (deletion, microscopy) PMID:20473289; rps1501delta (deletion, microscopy) PMID:23697806
- SPOM_SPBPB2B2.08: SPBPB2B2.08delta (deletion, microscopy) PMID:20473289; SPBPB2B2.08delta (deletion, microscopy) PMID:23697806
- SPOM_SPAC186.08C: ldh1delta (deletion, microscopy) PMID:20473289; ldh1delta (deletion, microscopy) PMID:23697806
- SPOM_SPAPB1A10.05: SPAPB1A10.05delta (deletion, microscopy) PMID:20473289; SPAPB1A10.05delta (deletion, microscopy) PMID:23697806
- gut2: gut2delta (deletion, microscopy) PMID:20473289; gut2delta (deletion, microscopy) PMID:23697806
- rps901: rps901delta (deletion, microscopy) PMID:20473289; rps901delta (deletion, microscopy) PMID:23697806
- erg32 (C-5 sterol desaturase Erg32): erg32delta (deletion, microscopy) PMID:20473289; erg32delta (deletion, microscopy) PMID:23697806
- ric1: ric1delta (deletion, microscopy) PMID:20473289; ric1delta (deletion, microscopy) PMID:23697806; vas3-1 (nucleotide_mutation, Not assayed or wild type, microscopy) PMID:20623139
- bzz1: bzz1delta (deletion, microscopy) PMID:20473289; bzz1delta (deletion, microscopy) PMID:23697806; bzz1delta (deletion, cell growth assay) PMID:21885283
- exg2 (glucan glucosidase exg2): exg2delta (deletion, microscopy) PMID:20473289; exg2delta (deletion, microscopy) PMID:23697806
- alg9: alg9delta (deletion, microscopy) PMID:20473289; alg9delta (deletion, microscopy) PMID:23697806
- gly1: gly1delta (deletion, microscopy) PMID:20473289; gly1delta (deletion, microscopy) PMID:23697806
- SPOM_SPBP4H10.19C: cnx2delta (deletion, microscopy) PMID:20473289; cnx2delta (deletion, microscopy) PMID:23697806
- tri1: tri1delta (deletion, microscopy) PMID:20473289; tri1delta (deletion, microscopy) PMID:23697806
- wwm2: wwm2delta (deletion, microscopy) PMID:20473289; wwm2delta (deletion, microscopy) PMID:23697806
- noc12: noc12delta (deletion, microscopy) PMID:20473289; noc12delta (deletion, microscopy) PMID:23697806
- rpa12: rpa12delta (deletion, microscopy) PMID:20473289; rpa12delta (deletion, microscopy) PMID:23697806
- gcv2: gcv2delta (deletion, microscopy) PMID:20473289; gcv2delta (deletion, microscopy) PMID:23697806
- pdc202: pdc202delta (deletion, microscopy) PMID:20473289; pdc202delta (deletion, microscopy) PMID:23697806
- mdv1: mdv1delta (deletion, microscopy) PMID:20473289; mdv1delta (deletion, microscopy) PMID:23697806
- ura5: ura5delta (deletion, microscopy) PMID:20473289; ura5delta (deletion, microscopy) PMID:23697806
- SPOM_SPCC1020.13C (DDHD family phospholipase): SPCC1020.13cdelta (deletion, microscopy) PMID:20473289; SPCC1020.13cdelta (deletion, microscopy) PMID:23697806
- mug2: mug2delta (deletion, microscopy) PMID:20473289; mug2delta (deletion, microscopy) PMID:23697806; mug2delta (deletion, cell growth assay) PMID:12618370
- fim1: fim1delta (deletion, microscopy) PMID:20473289; fim1delta (deletion, microscopy) PMID:23697806; fim1delta (deletion, cell growth assay) PMID:27168121; 2 more
- rps2501: rps2501delta (deletion, microscopy) PMID:20473289; rps2501delta (deletion, microscopy) PMID:23697806
- SPOM_SPBC1773.12: SPBC1773.12delta (deletion, microscopy) PMID:20473289; SPBC1773.12delta (deletion, microscopy) PMID:23697806
- SPOM_SPBC1348.09 (dehydrogenase): SPBC1348.09delta (deletion, microscopy) PMID:20473289; SPBC1348.09delta (deletion, microscopy) PMID:23697806
- yme2: yme2delta (deletion, microscopy) PMID:20473289; yme2delta (deletion, microscopy) PMID:23697806
- SPOM_SPCC70.04C: npr1delta (deletion, microscopy) PMID:20473289; npr1delta (deletion, microscopy) PMID:23697806
- ssz1: ssz1delta (deletion, microscopy) PMID:20473289; ssz1delta (deletion, microscopy) PMID:23697806
- rfc1 (DNA replication factor C complex subunit Rfc1): rfc1-52 (amino_acid_insertion, Not assayed or wild type, cell growth assay) PMID:16040599; rfc1-39 (amino_acid_mutation, Not assayed or wild type, cell growth assay) PMID:16040599; rfc1-48 (amino_acid_insertion, Not assayed or wild type, cell growth assay) PMID:16040599; 17 more
- sec74: sec74delta (deletion, microscopy) PMID:20473289; sec74delta (deletion, microscopy) PMID:23697806
- phx1: phx1delta (deletion, microscopy) PMID:20473289; phx1delta (deletion, microscopy) PMID:23697806
- whi2: whi2delta (deletion, microscopy) PMID:20473289; whi2delta (deletion, microscopy) PMID:23697806
- tco1: tco1delta (deletion, microscopy) PMID:20473289; tco1delta (deletion, microscopy) PMID:23697806
- yox1: yox1delta (deletion, microscopy) PMID:20473289; yox1delta (deletion, microscopy) PMID:23697806
- SPOM_SPAC186.02C: SPAC186.02cdelta (deletion, microscopy) PMID:20473289; SPAC186.02cdelta (deletion, microscopy) PMID:23697806
- dni2 (claudin-like protein Dni2): dni2delta (deletion, microscopy) PMID:20473289; dni2delta (deletion, microscopy) PMID:23697806
- vsb1: vsb1delta (deletion, microscopy) PMID:20473289; vsb1delta (deletion, microscopy) PMID:23697806
- srk1: srk1delta (deletion, microscopy) PMID:20473289; srk1delta (deletion, microscopy) PMID:23697806; srk1delta (deletion, cell growth assay) PMID:26575035
- mcp7: mcp7delta (deletion, microscopy) PMID:20473289; mcp7delta (deletion, microscopy) PMID:23697806
- gyp2: gyp2delta (deletion, microscopy) PMID:20473289; gyp2delta (deletion, microscopy) PMID:23697806
- sec20: sec20delta (deletion, microscopy) PMID:20473289; sec20delta (deletion, microscopy) PMID:23697806
- SPOM_SPAC186.03: SPAC186.03delta (deletion, microscopy) PMID:20473289; SPAC186.03delta (deletion, microscopy) PMID:23697806
- SPOM_SPBC660.17C: SPBC660.17cdelta (deletion, microscopy) PMID:20473289; SPBC660.17cdelta (deletion, microscopy) PMID:23697806; SPBC660.17cdelta (deletion, cell growth assay) PMID:16615890
- snt1: snt1delta (deletion, microscopy) PMID:20473289; snt1delta (deletion, microscopy) PMID:23697806
- hnt3: hnt3delta (deletion, microscopy) PMID:20473289; hnt3delta (deletion, microscopy) PMID:23697806
- hhf1: hhf1delta (deletion, microscopy) PMID:20473289; hhf1delta (deletion, microscopy) PMID:23697806
- SPOM_SPAP27G11.12 (uncharacterized protein): hid3delta (deletion, microscopy) PMID:20473289; hid3delta (deletion, microscopy) PMID:23697806
- acb1: acb1delta (deletion, microscopy) PMID:20473289; acb1delta (deletion, microscopy) PMID:23697806
- sir2 (histone deacetylase, Sirtuin family, NAD-dependent Sir2): sir2delta (deletion, microscopy) PMID:20473289; sir2delta (deletion, microscopy) PMID:23697806
- chl1: chl1delta (deletion, microscopy) PMID:20473289; chl1delta (deletion, microscopy) PMID:23697806
- cup1: cup1-L73G (amino_acid_mutation, Not assayed or wild type, cell growth assay) PMID:32908306; cup1-TT (other, Knockdown, cell growth assay) PMID:32908306; cup1+ (wild_type, Knockdown, cell growth assay) PMID:32908306; 1 more
- php3 (CCAAT-binding factor complex subunit Php3): php3delta (deletion, microscopy) PMID:20473289; php3delta (deletion, microscopy) PMID:23697806
- pet127 (RNA metabolism pathway protein Pet127): pet127delta (deletion, microscopy) PMID:20473289; pet127delta (deletion, microscopy) PMID:23697806
- laf2: laf2delta (deletion, microscopy) PMID:20473289; laf2delta (deletion, microscopy) PMID:23697806
- SPOM_SPBC1921.04C: SPBC1921.04cdelta (deletion, microscopy) PMID:20473289; SPBC1921.04cdelta (deletion, microscopy) PMID:23697806
- kex1: kex1delta (deletion, microscopy) PMID:20473289; kex1delta (deletion, microscopy) PMID:23697806
- nat1: nat1delta (deletion, microscopy) PMID:20473289; nat1delta (deletion, microscopy) PMID:23697806
- fzr3: fzr3delta (deletion, microscopy) PMID:20473289; fzr3delta (deletion, microscopy) PMID:23697806
- zip1 (DNA-binding transcription factor Zip1): zip1delta (deletion, microscopy) PMID:20473289; zip1delta (deletion, microscopy) PMID:23697806
- alp11: alp11-924 (partial_amino_acid_deletion, Not assayed or wild type, cell growth assay) PMID:10905343
- SPOM_SPCC297.05: SPCC297.05delta (deletion, microscopy) PMID:20473289; SPCC297.05delta (deletion, microscopy) PMID:23697806
- hse1: hse1delta (deletion, microscopy) PMID:20473289; hse1delta (deletion, microscopy) PMID:23697806
- csi2: csi2delta (deletion, microscopy) PMID:20473289; csi2delta (deletion, microscopy) PMID:23697806
- puf2: puf2delta (deletion, microscopy) PMID:20473289; puf2delta (deletion, microscopy) PMID:23697806
- tim18: sdh4delta (deletion, microscopy) PMID:20473289; sdh4delta (deletion, microscopy) PMID:23697806
- rps402: rps402delta (deletion, microscopy) PMID:20473289; rps402delta (deletion, microscopy) PMID:23697806
- SPOM_SPBC337.11: SPBC337.11delta (deletion, microscopy) PMID:20473289; SPBC337.11delta (deletion, microscopy) PMID:23697806
- SPOM_SPAC13C5.04: SPAC13C5.04delta (deletion, microscopy) PMID:20473289; SPAC13C5.04delta (deletion, microscopy) PMID:23697806
- SPOM_SPAC5H10.07: SPAC5H10.07delta (deletion, microscopy) PMID:20473289; SPAC5H10.07delta (deletion, microscopy) PMID:23697806
- pcy1: pcy1delta (deletion, microscopy) PMID:20473289; pcy1delta (deletion, microscopy) PMID:23697806
- SPOM_SPAC1783.01: SPAC1783.01delta (deletion, microscopy) PMID:20473289; SPAC1783.01delta (deletion, microscopy) PMID:23697806
- chr4: chr4delta (deletion, microscopy) PMID:20473289; chr4delta (deletion, microscopy) PMID:23697806; chr4delta (deletion, cell growth assay) PMID:27168121
- uck2: uck2delta (deletion, microscopy) PMID:20473289; uck2delta (deletion, microscopy) PMID:23697806
- SPOM_SPAC27E2.03C: ola1delta (deletion, microscopy) PMID:20473289; ola1delta (deletion, microscopy) PMID:23697806
- SPOM_SPAC24B11.05: ifn1delta (deletion, microscopy) PMID:20473289; ifn1delta (deletion, microscopy) PMID:23697806
- tps3 (alpha,alpha-trehalose-phosphate synthase): tps3delta (deletion, microscopy) PMID:20473289; tps3delta (deletion, microscopy) PMID:23697806
- SPOM_SPAC22G7.03: SPAC22G7.03delta (deletion, microscopy) PMID:20473289; SPAC22G7.03delta (deletion, microscopy) PMID:23697806
- hit1: hit1delta (deletion, microscopy) PMID:20473289; hit1delta (deletion, microscopy) PMID:23697806
- thf1: thf1delta (deletion, microscopy) PMID:20473289; thf1delta (deletion, microscopy) PMID:23697806
- SPOM_SPBP35G2.04C: SPBP35G2.04cdelta (deletion, microscopy) PMID:20473289; SPBP35G2.04cdelta (deletion, microscopy) PMID:23697806
- bye1: bye1delta (deletion, microscopy) PMID:20473289; bye1delta (deletion, microscopy) PMID:23697806
- cqd2: cqd2delta (deletion, microscopy) PMID:20473289; cqd2delta (deletion, microscopy) PMID:23697806
- vam6: vam6delta (deletion, microscopy) PMID:20473289; vam6delta (deletion, microscopy) PMID:23697806
- elf1: elf1delta (deletion, microscopy) PMID:20473289; elf1delta (deletion, microscopy) PMID:23697806; elf1delta (deletion, cell growth assay) PMID:12110682
- hfi1: hfi1delta (deletion, microscopy) PMID:20473289; hfi1delta (deletion, microscopy) PMID:23697806
- SPOM_SPAC1805.14: SPAC1805.14delta (deletion, microscopy) PMID:20473289; SPAC1805.14delta (deletion, microscopy) PMID:23697806
- sip1: sip1delta (deletion, microscopy) PMID:20473289; sip1delta (deletion, microscopy) PMID:23697806
- mat3-Mi: mat3-Midelta (deletion, microscopy) PMID:23697806
- gal1: gal1delta (deletion, microscopy) PMID:20473289; gal1delta (deletion, microscopy) PMID:23697806
- sft2: sft2delta (deletion, microscopy) PMID:20473289; sft2delta (deletion, microscopy) PMID:23697806
- tim21: tim21delta (deletion, microscopy) PMID:20473289; tim21delta (deletion, microscopy) PMID:23697806
- cda1: cda1delta (deletion, microscopy) PMID:20473289; cda1delta (deletion, microscopy) PMID:23697806
- cpy1: cpy1delta (deletion, microscopy) PMID:20473289; cpy1delta (deletion, microscopy) PMID:23697806
- rps802: rps802delta (deletion, microscopy) PMID:20473289; rps802delta (deletion, microscopy) PMID:23697806
- cbf11: cbf11delta (deletion, microscopy) PMID:20473289; cbf11delta (deletion, microscopy) PMID:23697806; cbf11delta (deletion, cell growth assay) PMID:12618370
- pck2: pck2delta (deletion, microscopy) PMID:20473289; pck2delta (deletion, microscopy) PMID:23697806; pck2delta (deletion, cell growth assay) PMID:27168121; 1 more
- rpm1 (3' ssRNA-specific 3'-to-5' exonuclease): rpm1delta (deletion, microscopy) PMID:20473289; rpm1delta (deletion, microscopy) PMID:23697806
- nfs1: nfs1delta (deletion, microscopy) PMID:20473289; nfs1delta (deletion, microscopy) PMID:23697806
- yta4: yta4delta (deletion, microscopy) PMID:20473289; yta4delta (deletion, microscopy) PMID:23697806
- meu32: meu32delta (deletion, microscopy) PMID:20473289; meu32delta (deletion, microscopy) PMID:23697806
- opi10: opi10delta (deletion, microscopy) PMID:20473289; opi10delta (deletion, microscopy) PMID:23697806
